microRNA set: ganglioside GM1 transport to membrane (GO:1905572)
Species: Homo sapiens
Database: miEAA, GO Annotations indirect mature

microRNAs (39):
hsa-miR-1197, hsa-miR-1233-3p, hsa-miR-1275, hsa-miR-130b-3p, hsa-miR-1343-5p, hsa-miR-149-5p, hsa-miR-191-5p, hsa-miR-19a-3p, hsa-miR-19b-3p, hsa-miR-210-3p, hsa-miR-23a-3p, hsa-miR-23b-3p, hsa-miR-24-3p, hsa-miR-27a-3p, hsa-miR-27b-3p, hsa-miR-324-3p, hsa-miR-335-5p, hsa-miR-339-5p, hsa-miR-3689d, hsa-miR-377-3p, hsa-miR-4447, hsa-miR-4472, hsa-miR-4525, hsa-miR-4665-5p, hsa-miR-4723-5p,
hsa-miR-5010-5p, hsa-miR-5680, hsa-miR-5698, hsa-miR-6134, hsa-miR-615-3p, hsa-miR-625-5p, hsa-miR-6799-5p, hsa-miR-6825-5p, hsa-miR-6827-5p, hsa-miR-6851-5p, hsa-miR-6870-5p, hsa-miR-7111-5p, hsa-miR-92a-2-5p, hsa-miR-939-5p
